Set: vesicle-mediated transport in synapse (GO:0099003)
Species: Caenorhabditis elegans
Database: WormEnrichr library GO Biological Process 2018
Set type: genes annotated to a Gene Ontology biological process

Genes (26):
inpp-1, snt-1, klc-2, lis-1, nud-1, unc-4, unc-11, unc-16, cdka-1, unc-116, nud-2, snt-7, cdk-5, sad-1, lnp-1, ehs-1, unc-26, sng-1, syd-2, lrk-1, unc-13, snt-3, dhc-1, apd-3, lpd-3,
snt-2
